regulation of cell cycle G1/S phase transition
Canis lupus familiaris, Gene Ontology annotations

Any signaling pathway that modulates the activity of a cell cycle cyclin-dependent protein kinase to modulate the switch from G1 phase to S phase of the cell cycle.

Identifier: GO:1902806
Parent terms: is a regulation of cell cycle phase transition
Regulates: regulates cell cycle G1/S phase transition
Child terms with annotated genes: negative regulation of cell cycle G1/S phase transition (26); positive regulation of cell cycle G1/S phase transition (29); regulation of G1/S transition of mitotic cell cycle (62)
Aspect: biological process
Evidence codes: IEA electronic annotation

Genes annotated directly (3):
- ATP2B4 (ATPase plasma membrane Ca2+ transporting 4): involved in, IEA
- MN1 (MN1 proto-oncogene, transcriptional regulator): involved in, IEA
- TCIM (transcriptional and immune response regulator): involved in, IEA

Further genes annotated to more specific terms (71):
- A0A8I3NL89
- A0A8I3Q402
- ACVR1 (activin A receptor type 1)
- ADAMTS1 (ADAM metallopeptidase with thrombospondin type 1 motif 1)
- AIF1 (allograft inflammatory factor 1)
- AMBRA1 (autophagy and beclin 1 regulator 1)
- ANKRD17 (ankyrin repeat domain 17)
- APC (APC regulator of WNT signaling pathway)
- APPL1 (adaptor protein, phosphotyrosine interacting with PH domain and leucine zipper 1)
- APPL2 (adaptor protein, phosphotyrosine interacting with PH domain and leucine zipper 2)
- CCND1 (cyclin D1)
- CCND3 (cyclin D3)
- CCNE1 (cyclin E1)
- CCNE2 (cyclin E2)
- CCNH (cyclin H)
- CDK7 (cyclin dependent kinase 7)
- CDKN1A (cyclin dependent kinase inhibitor 1A)
- CDKN1B (cyclin dependent kinase inhibitor 1B)
- CDKN1C (cyclin dependent kinase inhibitor 1C)
- CDKN2B (cyclin dependent kinase inhibitor 2B)
- CDKN2C (cyclin dependent kinase inhibitor 2C)
- CDKN2D (cyclin dependent kinase inhibitor 2D)
- CPSF3 (cleavage and polyadenylation specific factor 3)
- CRNN (cornulin)
- DACT1 (dishevelled binding antagonist of beta catenin 1)
- DCUN1D3 (defective in cullin neddylation 1 domain containing 3)
- DLG1 (discs large MAGUK scaffold protein 1)
- E2F7 (E2F transcription factor 7)
- EIF4G1 (eukaryotic translation initiation factor 4 gamma 1)
- EZH2 (enhancer of zeste 2 polycomb repressive complex 2 subunit)
- FAM107A (family with sequence similarity 107 member A)
- FGF10 (fibroblast growth factor 10)
- GPR15LG (G protein-coupled receptor 15 ligand)
- INHBA (inhibin subunit beta A)
- INO80 (INO80 complex ATPase subunit)
- KANK2 (KN motif and ankyrin repeat domains 2)
- KIF14 (kinesin family member 14)
- KMT2E (lysine methyltransferase 2E (inactive))
- LSM10 (LSM10, U7 small nuclear RNA associated)
- LSM11 (LSM11, U7 small nuclear RNA associated)
- MBLAC1 (metallo-beta-lactamase domain containing 1)
- MNAT1 (MNAT1 component of CDK activating kinase)
- MTBP (MDM2 binding protein)
- PAF1 (PAF1 homolog, Paf1/RNA polymerase II complex component)
- PAGR1 (PAXIP1 associated glutamate rich protein 1)
- PITPNM1 (phosphatidylinositol transfer protein membrane associated 1)
- PKP3 (plakophilin 3)
- PLK3 (polo like kinase 3)
- PLK5 (polo like kinase 5 (inactive))
- PPP2CA (protein phosphatase 2 catalytic subunit alpha)
- PRKDC (protein kinase, DNA-activated, catalytic subunit)
- PSME1 (proteasome activator subunit 1)
- PSME2 (proteasome activator subunit 2)
- PSME3 (proteasome activator subunit 3)
- PTEN (phosphatase and tensin homolog)
- RB1 (RB transcriptional corepressor 1)
- RBL1 (RB transcriptional corepressor like 1)
- RBL2 (RB transcriptional corepressor like 2)
- RFWD3 (ring finger and WD repeat domain 3)
- RGCC (regulator of cell cycle)
- RPTOR (regulatory associated protein of MTOR complex 1)
- RRM1 (ribonucleotide reductase catalytic subunit M1)
- RRM2 (ribonucleotide reductase regulatory subunit M2)
- SACK1D (scaffolding CK1 anchoring protein D)
- SASS6 (SAS-6 centriolar assembly protein)
- SDE2 (SDE2 telomere maintenance homolog)
- STIL (STIL centriolar assembly protein)
- STXBP4 (syntaxin binding protein 4)
- TBX2 (T-box transcription factor 2)
- TM4SF5 (transmembrane 4 L six family member 5)
- ZNF655 (zinc finger protein 655)
